Organism: Homo sapiens
Source: CellMarker 2.0
Tissue: Serum
Condition: Hepatocellular Carcinoma

Marker genes (1):
- EPCAM (epithelial cell adhesion molecule): review (PMID 33609304)

Cell type: Epithelial stem cell, Serum, Hepatocellular Carcinoma
Cell Ontology: CL:0000034
Papers: Serum Laminin γ2 Monomer as a Diagnostic and Predictive Biomarker for Hepatocellular Carcinoma. Hepatology (Baltimore, Md.) 2021 (PMID 33609304)
